Nrf1
Mus musculus (genes given as human orthologs), Harmonizome dataset JASPAR Predicted Mouse Transcription Factor Targets 2025

nuclear respiratory factor 1. This gene encodes a protein that homodimerizes and functions as a transcription factor which activates the expression of some key metabolic genes regulating cellular growth and nuclear genes required for respiration, heme biosynthesis, and mitochondrial DNA transcription and replication. The protein has also been associated with the regulation of neurite outgrowth. Alternative splicing results in multiple transcript variants. Confusion has occurred in bibliographic databases due to the shared symbol of NRF1 for this gene and for "nuclear factor (erythroid-derived 2)-like 1" which has an official symbol of NFE2L1. [provided by RefSeq, May 2014] (NCBI Entrez Gene Database, 4899)

Link: https://ncbi.nlm.nih.gov/gene/18181
Set type: transcription factor
Association: target gene-transcription factor associations predicted using known transcription factor binding site motifs
Measurement: association by computational motif search

Genes (2500):
SYCP3 CWC22 H2BC13 ALYREF HNF1B IRF2BP2 EGLN1 ZNF664 CAMK2B LONRF2 TAF4 ZNF34 PDS5A TBKBP1 CTBP1 NEFH CFH DEFA6 GPRIN1 TARBP1 ZNF704 SOX11 ASCL1 CNKSR3 RBM15
CDYL2 NUDT11 STAU2 SAFB VN1R5 TCFL5 PIGP PRKAR2B SDF4 SPRTN EXOC8 NCOA2 SHISA8 GJD3 CHD7 SMURF1 FZD9 TENT4A NR2F6 B4GALT2 PHF7 MAGI1 CKAP4 ADO DNM1
ZBTB14 DYNLT2 PRKCA ACOT7 PPP1R3E TMEM271 TMEM245 KDM7A VDAC3 TRIM71 KLF13 SLC25A16 KCTD12 SIX2 PRAMEF7 NSD2 PHF2 AGRP DYNLT1 KRTAP4-3 FAM9B CCDC85C DLGAP3 ZBTB46 PTK2
PVR HSPD1 HSPE1 DPEP3 TAF5L URB2 QKI VAV2 ZBTB1 ATXN7L3 NFIX FBXL20 CDC42BPA BCAR3 ATP9A CDK13 LEMD1 MAST2 PLXNA1 MAP3K1 MAN1C1 MTCL2 RNF2 SPCS3 RNASE3
FOXF1 KIAA1671 CTDSPL SUMO2 RYBP PEDS1 SIAH1 CARD16 SLC6A6 ITM2A EBF3 FOXO3 CACNG4 STRBP KCNH8 RBFOX2 FEM1C HS6ST3 DNAJC5 CCDC92 BPIFB3 KRTCAP3 FOXK1 ZDHHC23 MAFG
IGFBP3 FBXL3 DST PRKCE NT5C2 PDZD8 HACD1 ARID2 GALNT15 NOL4L TFAP2E PEX5L ZBTB18 UPF1 GLS2 BARX2 AKT1 JMY HNRNPD HOMER2 LIN28B RALGPS2 ENTREP2 GSG1L GRIN2A
RANBP9 CTU2 FXR2 MTMR7 BSN GDNF B3GALT6 PAFAH1B1 KMT2C H2BC4 NUDT3 DUSP22 SLIT3 LRRC75A SLCO5A1 WNK2 NACC2 MAPKAPK5 CADPS2 JAG2 PDZD4 RSPO4 ZIC2 TRIB2 SLC27A3
IGF1R PHF12 SLC25A37 ZCCHC14 STK24 SUSD4 RIPK2 HMGN1 FBXL14 IRX6 ZNF777 PABPC1L2B FANCF PTP4A1 SHOX2 CUL3 CRTAC1 GAS1 AJAP1 GSC2 ZNF423 CELSR1 PSIP1 PITPNM2 GRIK3
GRID1 SOX12 SH3RF3 PARD3 ABHD17A WTIP SYNCRIP HOXA4 APBA1 RNF166 BEGAIN PLEKHF2 NCOR2 LONRF1 ZNF521 EIF5AL1 SMARCA4 ERP29 GMEB2 KCNJ12 MAP7D2 RAN FKRP GNA11 GTF2I
ZNF236 CDPF1 GJB3 ZBTB25 ERMARD ING3 PTPRM ZRSR2 REEP3 UBL4A PIK3CB FCHO2 ZBTB41 RASSF3 CPTP INTS11 ADCY9 PLXNC1 APBB2 ARHGAP39 BSG CBL VKORC1L1 RAB10 RHBDF1
PELI2 MBTD1 UTP18 SLC25A21 PRKCSH UBE2V1 DIPK2A PRR23B TMCC1 CETN1 SLC16A6 ETF1 C1QL1 LPXN ARK2N BEX2 LDB2 TMEM158 ANKRD11 SEC24B PHIP TRHDE BRWD1 AZIN2 ZC3HAV1L
NHSL1 FZR1 PHF3 TANC2 PAXIP1 KCNB1 SMTNL2 LRBA CHIC2 FERMT2 SANBR EPB41L4B PSMA7 ZNF787 KCNQ2 LOC102724428 MYO1B RIMKLA PTPN12 KRIT1 ANKIB1 H2AC4 BNC1 CABP1 ZNRF3
SOCS2 DDHD1 ZNF292 ZBTB8A FAM193B RYK CISD1 SEMA6B TLE4 IRS2 ERC2 TOR1AIP1 NDUFB4 INSYN1 GPS1 SRRM1 TET2 SPNS1 P4HB TMEM170B FBXL7 ARF1 CENPV CHD1L NUDT4
L3MBTL3 SAP18 GAB2 RAD23B ARK2C NPRL3 PTGR3 ABLIM2 ANKRD44 ADAM23 ESCO1 PPP6R1 NBEA SLC12A2 TFAP2B H1-10 ARRDC3 SDK2 PLA2G12A MRFAP1L1 KCNQ5 REV1 RNF149 TRAF3 TIAM1
LSM14B PLPPR3 HNRNPU ANAPC16 RB1 CPEB2 TDP2 FAM163B REPS1 CDK5R1 SPNS2 JAZF1 ACVR1B SOS1 TLK1 CACNA2D1 N4BP1 EBAG9 BEND6 BRD1 MEMO1 ATXN7L2 ACAD10 LOC107987479 MEX3D
PRICKLE1 PPP1R3D FAM217B SCAF4 ARHGAP5 RFX7 ARL4A DIO3 SLK ZFP91 PODXL2 DNAJA2 SLC15A4 RETREG2 SYNM FAM168B CDH2 LINGO1 SCAF11 MARCHF6 HECA FBXO32 GAS2 BTBD7 GPR25
SLC30A4 CLCNKA RSRC1 ATXN1 STAT6 FAM222A CYSRT1 INSM1 YARS2 AGAP3 SS18L1 UNC5B DEK CCNE2 MAPK6 ANO6 TSLIG3C SLC24A4 SPRED1 FOXE3 ATP2B4 PDZRN3 LRP3 ZBED4 YEATS2
FBXO45 WDR53 ADAP1 ADGRA3 MINDY2 ATOH8 SDK1 PRDM16 FRAT1 MEX3B ASXL3 FIGNL2 GBX2 NAB1 GOLIM4 GNAI1 PACS2 GNPDA1 ENTREP1 YTHDF2 NPR2 SLC7A5 ZNF516 FOXD2 CTNNBIP1
CTCF CALM3 PMEPA1 COL13A1 CERK MTA1 FBXO11 ATP2A2 LRRC7 CDC42BPB SPIRE1 PHGDH CDK9 NCOA1 B4GALT5 ABHD17C ANK2 MYPOP COQ10A IQSEC1 NCOA6 ATF5 IL4I1 GMCL1 TUBD1
PTPRT SDHAF4 UBAP2L DHX34 UBE2D2 PAGR1 MINK1 ABHD5 KDM2A CLOCK TTC3 MRPL17 PGAP1 RNF111 PARD6B CCSAP TPM2 TGFB2 GARS1 VPS26C MAZ MAP6D1 PRRT4 PFN2 TPST2
RNF180 PRKAA1 VAPA TELO2 MPIG6B CSF3R CORO1C MAP3K11 PCNX3 TAL2 TMTC1 NHLRC1 MLLT3 LOXL1 TUBA1B ANKRD10 KCTD13 GALNT3 SOX3 VPS35 CELSR2 ZNFX1 BNIP3L ETFDH SLC16A1
STAT5B NKD2 MBTPS1 CRACDL FOXE1 SRR RAB14 ZNF853 TUBG1 NFYA OARD1 SPAST FXN TRIB1 MEX3C WDR12 SKIL BLTP2 SNAP91 BARX1 RNF130 R3HDM4 PIP4K2A SALL3 PLEKHA8
CBFA2T2 RORA ARHGDIA ARGLU1 SUV39H1 LARP1 SHANK3 PRTN3 TLE1 CDKN1C RGS9BP DDHD2 DTX4 SDF2L1 LRRC10B MAN2A2 TUSC1 HSPG2 TSPAN5 SYT5 WDR41 ANAPC11 RUNDC3B TMEM268 PROB1
SCN5A PTPRF NFATC2 WNT5B LRRC42 IFT25 UNC5A PTPN11 PPP3CA ABCD3 FNDC3A AP3S1 BTG3 MARCHF9 SLC6A17 POU4F1 FBXO33 ADORA1 SAV1 CYLD SHISA7 MTSS2 TMEM201 RNF208 ADGRL3
PTPRD CNOT6 RALGAPA1 KIAA0513 ANLN NPTXR FAM78A NKX6-2 APLP1 SERTAD4 GRIN3A HES5 SLC4A11 KBTBD13 CREBBP CHD1 CDKN2AIP ERI1 NCOA7 LCA5L AK5 SKAP1 GAREM1 CMIP CHRD
APAF1 IKBIP HDAC2 GMEB1 LIN54 SPTAN1 CPXM2 ZNF316 POTEF ADCY1 BMPR1A IGF2BP2 RABGAP1L STAU1 ZNF367 FAM120A CENPB H4C15 LCMT2 CCNI USP48 KLHL2 DGKH PITRM1 MAP4K3
SLC22A23 PPP2R3A HIPK3 EXT1 DENND5B GALNT2 CDC50B CYP46A1 TRPV4 AP5B1 BAX ZSWIM5 PLXND1 CUX2 INSIG1 INSYN2A ETV4 DYRK1A ADCY6 PDZD2 ANKRD17 NTNG2 MAF KDELR2 EI24
NCOA3 PYGO1 IRX4 POU2F2 IER5L FBXL17 MISP3 GID4 BNC2 YAP1 GABBR2 DOK7 PRDX5 PPP1R2B ENAH AP1AR RFNG CRTC3 ADCY2 CARD10 NRG2 EPHB1 ANK1 RFXAP MACIR
RAB11FIP2 RUSC2 RDH10 HNRNPA0 PHF10 ARIH1 PM20D2 ATP1B1 ILRUN VANGL1 ARMC6 RAI1 ARNT2 IPO5 NEXMIF KRTAP13-3 PLEKHJ1 POM121 MRPL45 TCF20 EIF1AY TCF7 VAPB RPS6KB1 MYD88
VAT1 ABCB10 MYL11 TMEM106C KIFC1 C2CD2 ZBTB21 GFPT1 NDST1 MLH3 SLC35B3 RAPGEF6 PPP1R13B CLEC16A TSHZ1 AP2A2 NPAT SRSF2 PCED1A SLC22A5 GPATCH8 LRIG3 CDH19 NDUFAB1 TM9SF2
THAP12 TFDP1 ZFYVE28 CFAP99 MICU2 DIPK1B MED12 IQSEC3 LMBR1 ENOX1 ZNF518B ORC6 GTPBP6 GALR2 P4HA1 MAJIN PRR7 STK39 EFNA1 RHEB SH3GLB2 MSL1 STIM2 UXS1 RPS27L
OTULIN CNTLN ARHGAP28 MAPK7 ARSG MAPK4 GCC1 TTLL12 PTAR1 DHX15 FAXC FAM53B DNA2 LETMD1 TMEM54 ELFN2 CDC42EP4 PLCL2 KLHL9 SCN1B COQ7 SMAD4 SHTN1 SMURF2 SEC61A1
TEX19 GRTP1 ACOT13 CDV3 SYN2 NOB1 RXYLT1 TSLIG1 TSC22D1 FASN VTA1 ADGRB2 PTBP3 JADE1 LTB SYDE2 E2F1 SOX21 DAGLA ELAVL3 KRTAP4-5 TIMM50 PPA2 APPBP2 SOWAHA
GABRA5 UBE2QL1 IFT70B TDRD1 VSTM2L SFTPA2 ABCA5 LIMK1 ARFGAP3 TTC28 KEAP1 PRDM7 ABCA2 CDX1 VEGFC EEFSEC KLHL29 SLC16A10 RASGRF1 CAMSAP2 DNAH7 CHRM3 MESP1 CTNNA3 PDE8A
FAM131B HS3ST3B1 CABLES2 ANKS6 SLC6A20 ARHGEF17 NPRL2 PTOV1 ZNF780A BICRAL XK SLC6A4 TUG1 CCDC6 DOCK9 GNA12 JAK2 MCMBP KCNH2 SAC3D1 RYR2 ZFPM1 GPR6 TM9SF1 KCNK12
NCKAP1 PPP2R5D ARHGAP31 ENOPH1 HPCAL1 CLSTN1 YBX1 ADGRL2 SAP30 MN1 SSBP4 KPNA4 SLC35D1 EXOC6B HMG20B GGA3 FOXK2 AKR1B10 CNIH1 ASAP1 PODXL TBX18 MYT1L LRCH1 ISM1
MAP7D1 MORC2 TSHZ3 CBX4 PLXDC1 MACF1 IGDCC4 PDF CCNY DOC2B ATP1A3 B4GALT6 CRMP1 TMEM198 MAPDA LRFN2 GPC1 ZBTB34 CNOT2 TAF9 MAGI3 UBE2D1 SLC30A1 GLMN TSR3
GNPTG MTSS1 NFKBIA PRDM11 LRIG1 BRD4 PEAK1 EIF3A ZZZ3 DOCK7 RNF157 OCLN TRABD2B TMEM165 MAFA TMEM60 PHTF2 IRF2BPL YBX3 PDE7A RAPH1 MSI2 ROCK2 ASCL2 TIPRL
CCNK SHISAL1 FNDC10 SLC38A2 SETD3 NBEAL2 CCDC149 FOXP1 SAMTOR GPR137B MAPK8IP1 SLC9A7 POLR3H ZDHHC3 EXOSC7 ELOB CAMTA1 HS3ST4 ZDHHC20 COBL ACVR2A HASPIN TAFA5 ATP1A4 SP3
DENND2A BMAL2 MTCL1 P3H2 B4GALNT3 PKN1 MAGI2 ARHGEF28 NOG TXNDC16 C1QL3 SLC6A7 NALF2 DOCK5 LINGO3 FBXO2 FBXO44 ZNF429 PHF21A XYLT2 ZMYND11 VEZF1 KIAA0930 APP KIAA1755
RTL6 AGPAT3 GPR62 TAF8 LMTK1 MT1X ENPP4 SLC35F3 CPNE2 INTS15 BEND4 TBC1D9B FAM187B ANAPC13 CEP63 CDKN2C RRBP1 TLX3 USP4 NRG1 FGF13 MPZL1 NUP210 NHERF2 KLC3
AGO2 UNC13D SEPTIN5 MFSD6 EID1 MAP3K9 MESD HRH3 HCN3 BTBD1 REV3L NELL2 EN2 UTP14C MTFR1L PAIP1 NUP62 RNASE1 ADAMTS18 RANBP3 NOTUM ARHGAP35 E2F6 EHMT1 USP27X
RAB35 ALG5 EXOSC8 MEPCE MAPT UBE2M GFOD2 IPMK ATG5 ZNF652 PPP3CC RBBP7 MECP2 TSLIG3A SAFB2 STK38 SGTA BHLHE23 SMARCA5 TMED4 ACTN4 TMEM250 CYTH1 PRKRIP1 TIGD5
PLS1 PHC3 PAXBP1 YWHAH TADA2B METTL25B KLHL8 ZC3H8 VPS16 BAG4 LSM1 UNKL RAB8A CLCN5 FUT4 DOCK8 TEKTL1 PAX2 RCAN3 HNRNPUL2 HSDL1 DNAAF1 MSH3 WDR20 DPY19L1
CRTC1 ESRRA PRELID3A SINHCAF TTBK1 RALGPS1 PPIC DACH2 GTF3A XPO7 MSL2 KDSR SSH1 AKAP1 CCNA2 CHST10 GPR139 CALML4 ZNF541 H2AC20 RALYL PITHD1 VPS13A GXYLT2 PNPT1
TP53BP2 TBC1D10B SLC5A3 PFN1 DVL1 BIRC5 DICER1 KMT2E LSM11 GNB1L SPATA17 PLCD3 ACBD4 HDGFL1 CTAG1B KLRG2 PTPRZ1 MYL12A MYOM1 CCAR1 RNASE7 ISCU SLC38A1 BICC1 TBK1
PHF21B HSF1 EML4 NBEAL1 UBE2H MSANTD5 AKT2 EIF1 SPTBN1 PINK1 SMG7 INTS3 ARRDC2 RGS19 GADD45B ARHGEF37 POPDC1 PRDM15 CCDC14 GUCY1A2 GNPTAB DRAM1 RTL8C NPPC POU2F1
UGT8 ERC1 SLC41A2 ZFTA ZNF395 SLITRK4 SCAND1 SNORC STK11 MSH4 TENT5A SRPK1 GRB2 NCK1 SUV39H2 SIRT7 PRMT6 RBM18 RNF228 AHCY SULF2 UBE3D RETREG3 OLIG1 HMGB3
SIRPB1 NAV1 SLC7A14 RBBP4 HLCS TMPRSS12 AMIGO1 CPNE6 PER2 LIMD1 PIP5K1B IBA57 KPNA3 STON1 STARD10 ADGRG6 GJD2 TSPAN7 MAN1A2 DNAAF4 TFG SLC60A2 METAP1 ARHGAP44 OTUD3
PTCD1 CPSF4 NSF TMEM131L NUP153 GNL1 ASPH SUN1 CDKN2B QTMAN MOV10 NANOS1 MPHOSPH9 MTRFR SPATA32 MAST4 GRIK1 NTRK2 PDIK1L DOCK3 GFI1 ZMYND8 DMXL2 CAMSAP1 MIF4GD
ZC3H7A POTEA MINAR1 SRSF6 CELF1 CEBPG FLYWCH1 CORO2B SCAF1 DEPDC7 FRRS1L LLGL1 PLXNA4 MFHAS1 ST8SIA1 ATG3 MRPL14 TMEM9B ZNF483 GOPC ZNF397 ANP32E UGGT1 KIF18B USP53
NEMP1 P2RX5 HRAS LRRC56 PRMT3 SNX3 ZNF827 SLC7A2 SMYD4 PABIR1 SOBP GPR27 SLC25A23 CHPF ABR CCDC171 GLI3 CNPPD1 MGAT4A ZDHHC21 MSANTD3-TMEFF1 TTC19 CD200R1 CEP78 ZFP2
NYAP1 CALCA TDRD5 STC2 SHE PDLIM5 RASA2 DIPK1A RAP1GDS1 ANGPT4 TIAL1 COMMD3 PDE4DIP PTPRA STXBP6 AATF ITPRID2 ASPHD2 FBRSL1 PRDM2 WNT6 AKIRIN2 EPHB2 MCL1 HMG20A
CECR2 SH3BP4 WDFY3 SULT2B1 ATXN7 INHBB KCTD1 PIGU FST WNT2 MDGA2 PPP1R26 NKAIN2 TRAM1 TP53RK FIBCD1 EIF4A3 CBLN4 USP12 GAR1 ZBTB44 HIVEP1 MYH9 PALS2 MANEAL
TMEM132D FAM3C AEBP1 EML3 IFT140 CRAMP1 MIA3 ADAMTS2 H2BC5 CRLF3 SUSD1 GNA13 COPS7B PDE6D SENP5 TRNP1 BTBD2 HERC2 THRB CERKL NEUROD1 FOSL2 NEDD4 LRRC8B BMPER
SLTM TRIO NFKB1 GSC IGFBP2 CDH22 GATA5 SNCB MROH5 RAB11FIP4 ACACA TADA2A SAMD5 SLC25A4 MYEF2 ANKRD63 MRPS7 FNBP1 PRRG3 PTPN4 CERS1 CPNE5 SDC3 DSCAM SOWAHB
ASTN2 CHEK2 FCGR2C ETV6 DACT1 PRKD1 GFER SKI ATE1 SH3GLB1 HSPH1 FARP2 PPM1N ECPAS SYT12 RAB15 NAGPA ENDOD1 AHCTF1 CMPK1 SCUBE1 ENC1 SLC6A11 KCTD21 RAPGEF1
BAIAP2 RANBP17 USP38 ENPP1 SORT1 HS6ST1 SRSF3 AK8 LARP1B SNX18 LRP6 CAMKK2 FLVCR1 SIPA1L2 LGR5 MYCN HDAC5 USP34 PIEZO1 SNX25 ACTG1 CALHM6 RRAS2 SEMA3F NOP56
CTSZ ARHGAP10 SHISA3 HDGFL3 SLC7A1 HECW2 HTRA2 WNT9A GADD45A ALDH1A2 TAB2 CCDC85B LINC02762 BPTF ST8SIA2 CDK2AP1 XXYLT1 RET INO80D BICDL1 IGDCC3 UBE2O RGS10 MOB2 RIMS2
UGCG RASSF8 COL4A2 COL4A1 MRPS33 G2E3 TEX2 SBF1 EPHA8 PPP6R2 KHDRBS1 ZBTB4 SLC25A36 MACO1 ELOA ICA1L MEAF6 KLHDC8A APOC1 PIGW MVB12B CTXN1 GSX1 RBMS3 TLNRD1
MARCHF7 PCDHA4 WNT7A SMARCE1 SPIRE2 IGSF21 BCL7C TM2D2 PCNP AFF4 LBR SNX16 RTN4R SFXN1 LSR GZMB AKT3 SLCO3A1 KCNMB4 RASGEF1A ARPC1A TMEM65 CHST15 USP13 DBF4
SLC25A40 SNX27 NHS VPS37D SDHA CCDC127 PDS5B PSMA2 MRPL32 UBAC2 MACROD2 TCTA RHOA FBXO30 SARS1 TIMM13 SKIC3 INO80C RPP38 HAUS6 TUBG2 POLH XPO5 ENTPD4 SYMPK
MAP3K2 STX2 SH3GL1 ZCWPW1 RABIF PIGV TBC1D24 TSC22D4 ZNF653 NCBP1 TSTD2 GATD1 DCTN6 PARP6 MRPL30 RPL19 SLC30A5 TCF25 MRS2 OGFOD2 OGA ATM LPCAT1 CCSER2 ALAS1
THEM4 KLRC1 PTPRS POLR2E DAPK3 EFCAB11 TDP1 RAD21 NDUFA11 CDC34 RNF19B CCT3 BRME1 DPF2 LMF1 GATAD2A XPA EAPP NCKIPSD KIN ATP5F1C RPSA SOCS4 CHMP5 HNRNPAB
STX1B MRPS26 ZMYND19 AGO1 RTN3 AAGAB ATP8B1 PATL1 PRIMA1 TMEM263 ZNF454 PSMB9 APRT USP25 ABTB1 ZDHHC17 PLD2 CCDC120 IGF2R KCNK5 PANK1 CEP19 PIGX STXBP5 SLC18A1
SRSF7 PCMTD1 FBXW8 CMC1 PHACTR4 ZXDC LARP7 NADK2 LYPLA1 ATXN2L RILPL1 FOXP4 LYSMD3 PIM3 TMEM121B RBMXL1 CISD2 SCRT2 BRD2 CEP85 TFAP2C MYBL2 SPINT2 SLC13A5 RBX1
POLR2J3 ARL5A MRPL40 QSER1 NXN FSD1L KBTBD2 CHMP2B POC1B SNRK ENDOV AHI1 ISCA1 ROCK1 BIRC6 FZD1 HSF4 RAB11FIP1 POLR1D SMOC2 SLC19A1 TRAPPC10 PDIA3 CATSPER2 ZNF711
USP24 TXLNA TRPS1 HTATSF1 SMAD5 NCAPH KCNK1 YIPF3 CHD6 PTTG1IP EEF2K PLIN5 RICTOR CATSPERE NSG1 INTS7 DTL NR4A3 TGFA HDLBP SEPTIN2 RRN3 SOX5 CNKSR2 IRGM
ACTR3 SIKE1 CNBD2 BOP1 SCAMP5 CHCHD4 TMEM43 SH2B3 UFSP1 KRCC1 LRRC8D ABCA3 MRPS6 GPR135 TKTL2 SYN1 SRCIN1 RSPO2 KCNG1 NCOA5 PCDH8 FLT1 DNAJC17 WDR13 FDX1
KLF14 CTPS1 FAM135A TRIM46 CHTF8 UTP4 DERPC NDFIP2 LACTB FLNB MYCBP2 RFTN1 RCHY1 TMF1 TNS3 RBM14-RBM4 NPR1 SMAP1 NEUROG1 DDX56 OAZ1 PI4KA ELP6 RNF24 SLC25A12
MAEL SMYD2 ILKAP ZNF281 CDKL4 U2AF2 KCTD8 RETREG1 NUBPL ZMAT3 F2R LYSMD2 CHML OPN3 LHX1 AHR VSX1 SUPT3H SH3BP1 RPS6 PBLD ANKRD9 CD2AP CLPTM1 SOS2
RASA3 KIF1C ZBTB16 FBXO28 EYA4 NDC80 H1-2 RPAP3 UNC5C LRRC24 ASDURF RNF138 CNOT1 UGT1A3 CBX7 GBX1 GTF2A1 RPL5 ACTL7B SUZ12 EXOC5 SCMH1 PKN2 HOXD4 HOXD3
DPF3 TPRN RNF144A KCNA5 BAMBI BOD1L1 PRKG1 MREG MCRIP1 SCUBE2 NFIL3 ORAI3 NHSL2 TRIM3 GABRA1 MIGA2 KCNK4 ERG SLC35A5 PSMG1 BTBD9 PODN RXRB ANAPC5 SFXN2
RDH16 PON2 RNF169 PANX1 PRKD3 GDA LINGO2 MMAA NPTX2 DPP9 CORO2A DLGAP2 LGR6 SCUBE3 HPS6 SLC37A2 TCF12 FRYL SPAG9 RRM2 TUBA1A KCND2 TENM3 UBTD2 NR2C2
RBM33 CBARP FBXW2 TTLL11 IDE FANCE RGS7BP OAS1 METAP1D B3GNT9 SRP54 SOX1 LRATD1 MFSD11 MAU2 SUGP1 GPR19 SH2B1 CAPRIN1 GHSR ERO1A SMC6 ANKRD29 KLF2 ADAMTS7
AKAP8 TOX3 LIN9 RNF44 BPI UBQLN2 PCDH10 TMEM132E AGO4 EMSY FA2H RNF7 ZNF318 CYFIP2 SURF4 STKLD1 NIPAL2 TTBK2 MFSD2A CDC42SE2 RFX2 IQGAP2 MRPL48 RAB33B ANKRD34C
SORBS1 RAB11FIP3 MAPK8 HNRNPK PKP1 CCNL1 SNX13 SATB1 MYB VCPKMT ARRB2 TFAP2A EHMT2 TMEM221 TRIM8 SELENON BAG2 RASSF2 GPSM1 LARGE1 ABCC10 FKBP3 GPRC5B ATP7A CEP192
TBL1X VIPR1 ETV5 CMC4 MYL12B POT1 PSMG2 CEP76 LHFPL2 FAM228B MIXL1 SEMA7A OBSL1 NPNT LMO1 ARC SCARF2 NDST3 THAP4 ETAA1 RABL6 GLT1D1 FOXRED2 KLC1 AMFR
LDLRAD3 STIM1 SSX2IP KCNN2 MAML1 KCTD6 PALM CYCS ITGB7 ATN1 CARS2 NTN3 RCBTB1 NUTF2 DLG5 BMAL1 FBXW11 PRSS50 VAMP3 OTUD1 ZMYM5 RNF126 ATRNL1 PMPCA ENTR1
DHRS13 NR2F1 MANBA UNC5D UBE3C SNX12 TMEM200B RPL22L1 NR4A2 GUSB WBP4 MSI1 ISOC1 UNC50 COA5 PITPNM3 NCAM1 GSK3B GREB1 ARHGAP21 UBALD2 BOK MAP3K15 SNX7 SLC38A4
GUK1 LRCH2 ULK2 PGP EMILIN3 GRSF1 AKIRIN1 CCDC69 ZNF438 XKR4 GPR137C TMEM238 EPB41 TBC1D5 WWC1 RGMA ACTR2 ZNF467 BCL11B IBTK ANKH SSX4B EPN2 TBC1D4 CLEC2L
SNX10 SLC23A1 SHISA6 SOCS5 RFLNB UBR5 DOCK4 BMPR2 MOGAT3 ZBTB2 TCERG1L EPOP PMPCB PDPR ZIC5 PPP2R2C CENPS-CORT ZNF219 TACSTD2 MOSMO LOC102724023 SORCS3 LGI2 HBP1 ACTN1
FAM171A2 PDLIM7 TJP1 RHOBTB2 UBE2R2 DTNBP1 GXYLT1 CHST2 PXMP2 WWP1 TMEM243 SAMD10 NKX2-4 PPP2R5E ZFPM2 RNF167 FAM241A SEMA5A GPBP1 SUN2 ASNS B3GALNT1 PKDCC PCNX2 GRK2
INTS6 TNFRSF8 IRX2 ZNRF4 FBXO36 DDX20 ILDR2 KLF10 ECEL1 ELAC1 PRKCD ATAD2B CBX6 JDP2 AUP1 ALKAL2 TTC7B TRPC4 ARHGEF7 CIMIP3 DPEP2 PURG DGKI XPNPEP3 ST13
HLX TNS1-AS1 GABRB1 GABRA4 E2F8 DNAAF5 RAVER2 CEMIP2 PDIA5 SLC7A6OS PRMT7 GALNT18 GDF10 SIAH2 PDK3 PTPRU LONP1 SMIM29 DMXL1 GBP5 DNAJC21 PCNX1 MRPL41 SCAMP1 JOSD1
FHIP1B UBALD1 PACS1 PGRMC2 TRPM7 ADAMTS1 ADCY8 PIK3CA HTATIP2 ZSWIM6 KDM3A HOOK2 FGF18 NPEPPS CRIPT QSOX2 BRI3BP SESTD1 KCNF1 PBX3 DOP1A EYA2 YRDC PCBP2 KLF11
KLF7 SLC22A17 NOXO1 BAZ2B AFDN ANP32A CKM PACSIN2 CHN1 ARF3 GCH1 CDH4 TCF7L1 BCL2 LMTK2 CARD19 MFAP1 ACAN NR3C2 CDK8 DACT2 USP8 POFUT1 PDE3B LCORL
ILF3 SETBP1 MYO19 GTF2H2C STIP1 SGSM2 CYP26A1 GFRA1 USP32 NRAS SEMA4D GSTM1 ATL2 CUL4A TRMT10C SH3BP5 OSGIN2 ACSL3 ATAD5 USP1 PPP1R3F NPBWR1 DMAC2L OSTF1 NMRK1
RGS12 KPNA7 ZNF627 RCOR1 SMAD3 TRAP1 FAM174C TWSG1 SNRNP70 SLC39A11 RELA EEIG1 RCAN2 ADAM11 TGFBR3 MYL2 CA2 HIPK2 EDARADD STAM SV2C CPSF1 CRIM1 DLL1 PPP2CA
WNT4 MARCHF4 BIRC2 SLX4 NUP50 PFDN1 ABCF3 TXNL4A NDUFAF4 METTL22 TMEM143 MIS18A SPRING1 MAP4K1 HNRNPA1 MFSD8 ABHD18 EEF1D PSTK FASTKD3 RAB3IP ARSK THOP1 PRMT2 CHRNB2
MGA GET1 CATSPERD GPBP1L1 COX17 PPP1CB PREB HAPLN4 SMG9 COG6 LY86 TBCB DDIT3 SPECC1L TBC1D15 FBXO42 CD55 EDEM3 CEP170 NEDD1 MAK16 RPS5 CCNE1 RNF170 MBD6
SLC22A3 PSPC1 STX12 DCUN1D2 SLC9D1 ARLN ASRGL1 PCNX4 PAQR4 B3GALNT2 TMTC2 PPP1R8 SEC61B XPO4 STPG1 MDM2 HLA-DMA WDR89 CHERP UTP25 SF3A2 TMEM254 RAD51AP1 FERRY3 CDC5L
TRIM23 ASPNAT TAOK2 SHPRH TBC1D2B ZNF12 PPA1 SEC14L1 EZH1 TSACC SUPT4H1 CCT5 ATPSCKMT BAD CC2D1A DNAJC13 NIPAL3 PROC TNNI2 BBS2 NICOL1 ZNHIT2 TOP6BL BCL7B ARL6IP6
PRPF40A ZMYM4 NKAIN4 POLA2 MLXIPL BFSP1 NXF1 CSNK2B DYNC1LI1 RNF40 CFAP119 ATG4D SLC36A4 CCHCR1 ZKSCAN2 TDRD3 TFF1 PPFIA1 SAMHD1 ZC3H18 DENND11 SLC7A10 POLR2A LCOR DNAI1
FUS SEZ6 PLEKHB2 CHD8 ABHD4 DAD1 RABEP1 ERLIN1 EPS15L1 SERP1 ZNF329 NCKAP5L ARHGEF25 FMR1 KIAA1549L DCAF8 GPAA1 CHRAC1 SENP8 DYM EPN1 MAP4K5 ADARB1 SLC6A16 STAC2
ALG6 VPS8 NRG4 TMEM266 MZF1 TMCO6 FTSJ3 PSMC5 DTWD2 MIER2 HERPUD2 RAB9A ZNF786 ZBTB5 RMDN1 EID2 POLRMT GNPAT FSAF1 SRP68 SKA1 RNPC3 TUBGCP3 SULT4A1 ACTRT3
FHDC1 KDM1A ELOF1 RBM15B POU4F3 DORIP1 DIP2A WASL GPR37 GLRB DMAC2 HSPA4 TANGO6 CD3E RPS17 NKAPL KCNH5 SENP2 EGLN2 BRF1 AIFM1 GPRIN2 ASZ1 CRK SMARCC1
DHX30 TAMM41 NAA25 PANK3 SNAP29 IDH2 TSEN2 SLC12A6 SLBP FGL2 SMG6 L3MBTL1 PDCD5 PIAS4 CDT1 IQCC PURB EFTUD2 DNAAF19 PBDC1 NUBP2 VPS13C MAP1B BCORL1 JCAD
ELMOD1 KCNV1 U2AF1 YTHDF3 SLC25A10 SETD5 TEX261 PEX10 CREM PIK3R1 TRIT1 LY6H SERINC1 ETFB HNRNPH3 TTI1 RPRD1B PABPC3 TUFT1 FAM120C AP3M2 DVL2 NFXL1 DNPEP MTCH2
PNPLA2 SLC35G1 CADM4 ATRN ALDH18A1 ATP11A TENT4B PCGF6 HTR6 WDR45 ZFAND4 H2BC11 PUSL1 ACAP3 CAND2 NDUFV2 ABI2 SRSF9 PRR35 E2F7 PENK ZC3H14 NETO2 ENO1 CELF5
